# HOXA13 (homeobox A13)

Organism: Homo sapiens
Source: ChEA3 tissue library, skin
Content: genes co-expressed with the factor in samples of this tissue

Co-expressed genes (300):
DSEL, MAB21L1, PCDH18, MYLK, SLC38A11, FEZ2, SGIP1, CCDC71L, TBX3, PABPC4L, ADAMTS1, DNAJB7, S1PR3, TBX5, HOXA10, RPS27L, ZFAND5, RBM7, GRIK2, MTCO1P28, HYPK, BAG2, SNX32, GGCX, ARID5B,
SRGAP1, RP11-383B24.3, MEIS1, FMN2, CDY11P, RND3, AP002530.2, RBBP8P1, WNT5A, HOXA11, LMO7, ARMC9, RP11-286N22.8, NUDCD2, USP53, OXTR, AKAP6, GLRX, RP11-791G16.5, RPS14P7, VMP1, RPS16P9, CITED2, DKK1, HECW1,
DCLK2, A1BG, RP11-474L11.5, NUCLEOLINP1, PIP4K2A, BICC1, MORF4L1P1, CALU, RP11-392O18.2, MASP1, TMEM263, ANXA2P3, SLC8A1, RAP2B, RP11-556O9.3, RP11-153I24.5, MARCKS, IFITM2, CALD1, SOCS2, LDHAL6EP, EID3, XKRYP1, XKRYP2, PDE1C,
AL590235.1, TRHDE, SAR1A, FKBP1C, GAPDHP70, EEF1A1P8, SEC31A, AC004813.1, RP11-635N19.2, DIPK1A, RP11-557J10.3, RP11-100N21.1, WHAMMP3, GPX8, AK3P5, RP11-288E14.2, COPS4, LILRA2, SLIT2, RP11-553P9.1, PRKCA, FHL1, SSTR1, AL133244.1, CFL2,
SMAD9, SLC10A1, MOXD1, KIRREL3, RP11-229P13.2, CTTN, SPHKAP, MYPN, KDELR3, ARHGEF39, RP11-366I13.3, RPL15P18, ITGA4, LAYN, RP11-644F5.10, RP11-247I13.3, SLC28A2, EEF1A1P28, RP11-566K19.12, RP3-492P14.2, RP11-234B24.6, SOD2P1, RP11-302I18.1, TLE4, ALPK2,
FTLP3, APOL5, SETP20, HERC4, PTGR3, MLLT3, ASB18, LMO7DN, TWIST1, U2AF1, VAMP5, GLT8D2, RPL7P6, TMEM106A, MED15P9, MKX, GAPDHP72, SGCB, HNRNPA1P35, ID3, PDHB, NPM1P34, CNP, RNF150, SEC22B,
CRIM1, KCNA7, RPL21P10, RPL5P12, EEF1A1P14, CIMIP2A, TRA2B, EEF1A1P2, ADAM3A, AC023491.2, TOX, ANKDD1A, SELENOM, RP11-674I16.1, EEF1A1P19, ILK, CTC-543D15.1, ZNF419, TCIM, BCL2L15, CYP3A43, MARCKSL1P2, FRRS1L, EEF1GP1, KLB,
CHCHD3P2, SPCS2P4, AHRR, FAM106DP, MAML2, RP4-591B8.3, GAPDHP74, ANXA2P1, REXO2, FAM114A1, FOXF1, RP11-506K19.2, NDUFB5P2, PEX5L, GAPDHP69, SHROOM3, EEF1A1P25, COX7A1, TAS2R9, LRTM1, PBX3, AC010886.2, FTH1P9, AC007967.3, RP11-638L3.2,
SVOP, P2RX5-TAX1BP3, TEDDM2P, MYLKP1, PSME2P2, AC063976.7, TXLNA, RP1-66H9.1, CTD-2290C23.2, GTF2IP7, RP11-439L8.2, RPSAP53, RPL5P29, RP11-169K16.8, ZFP82, RPS11P7, RP11-96J15.1, NDUFB6, RP11-26H16.1, METTL23, FOXL2NB, HSPD1P6, MAGED1, EEF1A1P33, CIBAR1,
TCEAL9, RPL5P8, SCN8A, AC018738.2, RPSAP52, GAPDHP71, NR2F2, SEPTIN11, RP11-278L15.6, BCL2L14, RPL23AP57, WHAMMP2, KLHL9, AC156455.2, ACTG1P11, ACTG1P2, RAB3B, TMSB4XP4, TMEM52B, ACTBP8, CTC-571O20.1, COPB2, SLA2, TRMT112P1, CDC42BPA,
GAPDHP65, RP11-114H7.1, LRTOMT, PSPN, ZDHHC8BP, RPS6P20, CBX6, SPACA6, MRPS36P1, DPYSL2, PGAM1P5, SLC16A4, ACTBP2, SSX2IP, CH17-12M21.1, RPL21P131, AZU1, PEAK3, RPL5P1, DAB2, EEF1A1P29, RPL21P7, HSPA8P1, TBXA2R, CTD-2063L20.1,
SLC2A3P4, RPL5P5, RP11-58E21.1, RAD1, ACTG1P21, RP11-64K7.1, ZNF669, H4C15, SLC25A39P1, ACTG1P19, TWSG1, RP11-85G20.2, CTD-2521M24.4, RP11-630I5.1, SLC51A, TAPBP, RP11-583F2.1, HSPA8P5, MYT1L, RP11-467I20.3, RP11-15P13.1, CDY3P, PCDH10, MYL6P5, EEF1A1P22
